Organism: Homo sapiens
Source: Harmonizome dataset GO Molecular Function Annotations
Set type: molecular function
Association: gene-molecular function associations from curated gene annotations
Measurement: association by literature curation

Genes (13):
AIFM1, CYB5R4, CYBA, CYBB, DUOX1, DUOX2, KMO, NCF1, NOX1, NOX3, NOX4, NOX5, PAX2

Gene list: oxidoreductase activity, acting on nad(p)h, oxygen as acceptor
Catalysis of an oxidation-reduction (redox) reaction in which NADH or NADPH acts as a hydrogen or electron donor and reduces an oxygen molecule. (Gene Ontology, GO_0050664)
Link: http://amigo.geneontology.org/amigo/term/GO:0050664
